Neutrophil Undefined Mouse
Mus musculus, Enrichr library CellMarker 2024

Set type: marker genes of a cell type
Resource: http://bio-bigdata.hrbmu.edu.cn/CellMarker/

Genes (11):
Csf1r, Csf2ra, Cxcr2, Cr2, Elane, Fut4, Gfi1, Gsr, Mme, Mpo, Pgap1
